CUC1 binding targets
Arabidopsis thaliana, Plant Cistrome DAP-seq (O'Malley et al. 2016)

Family: NAC
Product: NAC (No Apical Meristem) domain transcriptional regulator superfamily protein
GEO sample: GSM1925580
Assay: DAP-seq on native, methylated leaf genomic DNA
Peaks: 3109
Target rule: peak summit from 1,000 bp upstream to 200 bp downstream of the gene start

Genes with a peak near their start (996):
EDA31, AT1G21140, XTH21, AT4G05240, XGD1, AT1G16770, AT1G61688, ICDH, G3Pp2, AT3G10320, AT1G07190, AT2G39855, IDH-IV, AT4G31330, AT3G62260, CYP71B38, AT3G20978, AT5G11820, AT5G57070, GUT15, AT1G11240, AT2G08986, SVL4, AT3G11385, AT1G04340,
AT3G45310, AT5G26130, AT3G43750, AT4G39670, AT5G52490, AT4G10360, AT3G46890, GAE5, AT1G50120, AT4G30790, AT2G20360, Iqd4, AT5G26114, SCE1, AT3G45330, AT4G30650, AT5G38390, MC5, AT4G28430, AT3G45040, AT3G63360, AT1G61440, AT3G55890, HEMA2, AT1G03660,
AT3G11350, PPH, MAP65-2, AT5G67540, AT5G49350, AT5G49280, AOX1B, AT3G20260, AT3G48209, AT2G34030, IAA29, AT5G43390, AT1G32470, AT4G05260, AT4G08740, AT4G34930, AT2G37130, AT1G26390, AT3G13010, AT2G01023, RBL4, AT5G18090, AT2G17760, NAC048, AT1G04501,
AT3G46870, MGD1, PHB7, AT5G25102, AT3G14855, ABCA7, ACHT3, AIP3, AT4G16745, GIF2, AT1G78720, AT5G16360, AT1G11800, AT3G15040, NF-YB3, AT3G47180, AT3G57790, AT1G74360, AT5G65205, AT3G57720, BLH11, CEN2, AT1G54220, POLGAMMA1, AT2G29780,
HB2, AT1G01390, AT2G43610, AT3G23880, AT5G24879, PGAZAT, AT5G35610, AT5G04267, AT1G62170, AT1G76892, AT5G10340, AT1G34050, AT2G18193, AT4G25330, AT2G29360, AT1G26430, AT1G23250, ALS3, AT3G53940, AT1G19010, AT3G60110, AT5G05900, AT1G12850, ABCI9, AT5G57510,
AT4G29030, PAP1, ROPGEF9, C2, AT2G37160, ABCC10, ABCA8, SDH1-2, AT5G55840, AT4G28460, MPK1, CBL7, MAP1B, AT3G63003, REM22, AT5G52330, AT1G33925, RALFL20, NEK4, NAT7, PAP28, AT5G59105, AT1G06148, AT4G37510, AT1G02550,
PERK14, AT2G29930, AT3G53070, AT1G33530, AT1G43665, BAP2, AT3G06640, AT5G54130, AT2G44390, AT3G53550, AT5G56520, AT3G14830, BG3, AT3G58450, NAC010, AT3G16850, AT3G41979, AT5G66070, AT4G32785, AT5G23520, AT3G22440, DEG2, PPa5, AT3G60270, DRP4A,
OFP17, AT5G38940, GSTF7, AT4G34220, AT4G05310, AT1G74610, AT3G59840, AT5G18850, AT1G13755, AT5G60070, AT4G09970, CNGC15, AT1G62520, GRH1, AT3G30705, MGP4, AT4G22265, AT1G17160, AT3G44006, AT4G12190, AT1G70390, AT4G38552, AT4G38870, SPPL5, AT1G46840,
AT1G27700, AT5G01070, AT3G18670, AT1G58120, AT3G45320, AT1G30830, PDE337, AT1G26730, AT2G34890, AT1G53815, TRXF2, TOP1BETA, CRK12, AT1G50110, AT1G32250, AT1G70380, CYP710A1, scpl36, AT1G61470, AT5G43455, AT1G61420, AT2G15740, AT2G38390, AT1G72420, OBP4,
AT1G66130, AT3G04525, DJ1A, AT3G59240, AT4G10860, AT4G17830, AT1G76010, AT5G60080, AT1G70550, SHH1, GER1, AT3G12850, AT3G51670, BETA-OHASE 1, GGP3, FLS5, AT1G64010, EXPA10, GME, RLP30, AT1G04970, AT5G11830, PIPK11, AT5G51260, AT3G61300,
AT3G12420, AIRP1, AT4G36420, AT3G63006, SAUR20, AT3G12540, AT5G11990, TUB4, AT1G70030, AT3G32040, AT2G29300, AT1G31550, SAL2, AHL1, AT3G19790, AT4G37420, AT2G02900, PAB1, hemf2, AT3G45220, AT1G64120, SKP2B, AT1G49032, AT1G77770, AT5G42490,
PHOT1, AT3G04330, UGD2, DRT112, AT2G18860, AT3G20200, AT2G42520, AT1G74820, AT5G13380, AT2G18720, ChiC, NAC1, AT2G44930, AT3G51360, AT3G16510, CNGC16, AT2G33300, AT3G47660, AT5G19870, AT4G09440, AT2G33180, AT1G48510, AT2G24550, AT4G32790, AT3G58877,
AAC3, AT1G80230, UGE2, AT1G03670, AT4G22640, OPT5, AT1G70470, AT2G44360, AT4G11700, AT5G18910, AT3G28570, AT5G14990, XLG1, AT1G72620, VSR7, CVL1, AT2G42180, AT4G17210, AT5G44960, G18F, AT5G46490, AT3G48450, CIPK17, PTEN1, AT5G22850,
AT4G35530, DBE1, ATL1F, AT2G32050, GSTU14, AGP12, AT3G04150, AT4G08730, AT1G23910, AT2G43960, AT5G28320, OTP86, FAB1B, PDE247, AT5G60060, STP6, CLE10, CEP1, AT1G75090, AT5G16420, AT2G22660, LCR15, ATL63, AT3G44400, AT2G23400,
AT2G41150, AT2G42480, EIF4G, AT4G35655, FRO5, AT1G18960, DBR1, CIPK19, AT2G37150, AT1G78940, BAG2, SYTD, HDG7, MYB85, AT4G16930, WAK5, AL7, AT2G33855, A7, AT3G41762, AT1G50070, AT2G18570, AT4G10955, SLK2, LCR43,
AT4G33150, AT5G52780, AT5G55060, AT5G48710, DAA1, AT1G10090, AT1G74620, AT4G20100, THH1, AT3G46800, AT1G29720, AT1G21529, AGL103, CPK5, AT1G72580, AT5G67640, AT3G20220, AT3G07830, ML3, ILL5, AT5G48210, AT1G30755, AT3G21781, AT5G43450, U6-29,
AT2G17710, AT5G53700, RBOHB, AT1G53930, AT1G04960, AT5G67410, AT3G54410, AT3G02670, AT5G05880, GH9B16, HCF173, AT2G46170, MIF3, UGE5, AT1G04380, MIOX2, AT5G48205, IAA18, AT4G00893, AT5G44375, CER7, DCL4, AT1G66190, KAS III, AT5G38610,
NAC070, AT5G22190, ERO1, AT5G43520, LSH9, BHLH100, AT5G65040, CRF7, RR20, AT4G17713, AT5G59100, AT2G42485, AT1G43010, AT1G02670, AT3G07070, AT3G15770, AT1G21350, TASIR-ARF, AT5G26300, CYP86A1, AT4G18080, AT5G37210, AT5G61390, DPE1, AT3G27390,
AT5G04000, AT5G11620, AT1G05780, AT1G43666, AT5G18640, MIR164a, AT5G01150, AT3G01316, ICK1, AT3G52350, AT4G25070, MAP2B, AT3G11770, AT2G38420, AT5G61890, AT4G39530, AT2G33090, AT1G60505, GATA23, AT1G20520, AT4G30310, AT5G65207, AT4G29560, AT5G42895, CYP710A3,
SCRL23, AT5G25430, DOX1, AT1G69630, AT3G04200, PSK2, PRK, AT1G16905, AT2G30550, AT2G45910, AT5G57730, AT4G31620, AT4G05494, AT3G58250, AT1G05990, ANNAT4, AT1G65170, AT5G57345, BPS3, CCD8, AT4G20200, AT4G12065, AT5G18920, AT5G54040, RAB8C,
AT3G18120, ACS8, CKL13, IQD26, AT3G02650, AT5G55056, DREB2B, UXS3, AT2G19920, AT3G46770, CYP71B7, AT3G56360, AT5G42850, AT5G03452, AT5G60520, AT1G48400, AT1G58037, SBT4.13, AT3G19610, AT4G30872, BCS1, GSTU7, C/VIF1, AT5G01740, AT4G00780,
SmD3, AT1G08040, ESP, AT1G64130, AT2G29870, AT3G60328, RPN12b, AT3G63320, TRFL4, AT3G21338, ACR8, PAO2, AT2G35430, AT3G41761, AT2G44400, AT1G30910, AT1G67855, AT2G36200, GRF2, AT5G26100, AT5G37050, GSTF12, AT2G41415, AT5G02460, AT1G17860,
AT3G15960, AT3G23740, BPS1, AT2G34380, PWD, NRT1.7, TPR13, ISA1, AT1G29640, AT2G42450, AT5G53635, AT2G22650, AT4G23510, AT5G24880, AT1G29100, AT1G64020, CCL, AT2G32600, BLH8, AT3G26460, AT5G37220, AT1G60750, AT1G56400, HO4, AT4G09300,
AT1G29020, AT4G11910, NAP7, GAD5, AT3G53990, AT1G55210, MYB16, AT3G21590, AT3G63270, AT3G63290, CYP76C2, AT5G46530, AT5G24000, AT1G28700, AT1G01453, AT1G13200, GLTP1, AT5G41780, AT4G28330, AT3G26010, SKS1, MIR164c, AT1G30757, AGP3, AT1G28040,
AT3G24250, AT3G06890, AT3G51325, AT3G52345, AT4G09120, AT2G32500, AT1G05770, AT2G41170, AT3G48020, AT2G19410, AT4G27900, DIN10, SK13, AT1G17850, AT5G24010, AT1G35420, HA8, AIG1, FAR1, AT1G52780, AT4G36052, PERK11, AT4G05270, AT3G60560, AT2G42190,
AT3G28610, CYC1BAT, CYP71B9, ERL1, AT1G11520, RD19, AT1G63530, AT1G34520, AT2G40990, SWEET2, AT1G01170, AT1G73340, AT2G44090, NMT1, AT4G05430, AT3G58020, AT1G20920, AT4G18100, CRF8, AT2G01580, AT1G19390, MYB31, BHLH101, AT4G29310, AT1G50870,
emb2731, cPT9, AT3G58440, AT2G23060, GNA1, AT5G46510, XTH19, AT5G44550, BGLU46, BRH1, AT3G57950, AT4G17990, AT1G11860, PPR336, ANAC087, GH9B15, ECHIA, AT5G09770, AT3G27860, EMB2217, AT2G18721, NAC083, HEMB1, AT4G19800, sks14,
CSLB01, THA2, APX5, CRK13, MIR822, AT5G43460, AT3G23175, AT2G02890, AT1G49390, AT2G43700, RLP20, HSL1, AT3G02100, AT4G38560, AT5G60260, TOPP9, AT5G63690, AT3G01322, AT2G38790, EMB1467, AT5G25320, ABCB17, NYC1, RLM1, CYP89A2,
AT5G46060, AT1G53550, SNL1, AT5G54375, AT2G40450, CDKC;1, AT1G36070, AT1G06265, WIH3, PMT1, AT1G49560, TPX2, AT3G19235, SEC15A, AT2G16270, HTB9, DAZ2, AT4G29570, AT1G13640, AT2G15325, AT3G10595, AT4G19820, AT2G18370, p24beta2, CAT7,
AT4G09940, AT5G37320, AT1G61450, AT5G17980, AT5G24570, AT1G19715, AT1G32910, CCP1, RTFL6, AT4G00895, CA2, AT1G31780, AT4G10507, NIC3, AT1G62680, AT3G50270, PHE1, AT1G03740, GFAT, AT2G38410, AT3G51320, ALDH3H1, EXO70A2, FHY1, AT5G35660,
LCR54, AT3G54000, AT4G29905, CIP4, AT4G39345, AT3G24260, CDC25, AT3G10680, AT1G27050, AT1G61880, AT1G33710, AT1G01180, AT1G49110, AT5G15190, AT4G37710, AT1G53660, RALFL19, AT5G37200, AT5G55055, AT3G45390, AT2G16990, AT5G33370, AT5G13810, AT3G49051, AT3G53490,
PIN1, GSO1, CKS, AT1G13750, AT1G72290, AT3G49725, AT3G29300, AT2G26490, AT2G16890, AT4G04980, AT3G18680, AT1G72590, AT1G70480, MIR156h, AT2G18330, TDX, APX3, EIR1, AT3G07570, DES-1-LIKE, AT3G19615, CYP71B34, AT2G37670, AT3G48210, TSD2,
AT5G37140, CYCA3;3, AT3G16350, CYP86C3, ABCI16, AT5G01734, AT2G21760, EXO70H3, AT1G57565, ANX2, UGT76C1, AT3G09540, KPL, AT4G35670, AT5G60730, AT1G58122, EC1.2, CLE9, AT1G67856, AT1G12855, AT1G11510, AT5G61400, AT1G34575, SGR2, SCP2,
SK42, PUM22, AT3G02590, MAP65-9, KAC2, AT2G21920, RKD4, AT3G57960, AT1G49350, AT3G01190, GAMMA-VPE, KCS6, TIM17-1, AT4G33860, NOXY2, ABCB3, AT5G48510, AT2G02570, AT5G42050, PSF2, PTR5, AT2G37660, AT4G14530, AT1G33880, AT5G15570,
PDK1, VAG2, AT4G31460, AT1G03990, OPR2, AT1G79480, WRKY75, AT1G28000, ABCA3, AT5G18420, WRKY27, AT3G49440, AT1G02540, CPK25, RPL18, AT3G21570, AT5G46105, AT3G48180, AT1G24210, AT1G26650, ARI16, WOX10, AT3G58210, NADK1, HR4,
EMB1270, AT1G78820, AT1G48970, ABCG35, AT5G44345, AT3G17530, AT4G09130, AT5G46010, AT1G66430, AT2G43018, GONST5, AT5G11980, AT4G37409, AT4G05265, XTH18, HIR2, AT3G56350, AT5G48690, AT3G09550, SDG21, AT5G52480, AT1G01150, AT3G01202, AT1G80150, AT4G10820,
AT5G24940, AT3G49305, NIP1;2, AT4G36610, CRR3, AT5G65130, NHL25, AT4G15040, AT3G11560, ATBETAFRUCT4, CLE1, AT5G53490, GSL09, KLCR1, AT5G59540, AT3G19508, AT4G29710, AT5G14602, CRD1, AT4G31070, NFD4, iqd2, AT1G08790, AT3G05350, AT4G03290,
AT3G17850, AT1G23510, AT1G53820, AT5G42203, AT3G26880, SK21, AT4G11170, AT5G52270, AT5G52420, ABAP1, AT3G58820, MEB1, RLP55, AT1G34490, TPS10, AT4G13220, CRK36, AT5G51110, RFC1, AT5G39390, AT5G42010, AT2G29040, AT4G13110, APK2A, ARO1,
AT2G14500, AT1G22660, AT4G23580, AT4G28200, DEG3, BIP3, AT3G06880, AT4G03200, AT1G62690, AT1G15670, AGL83, ABCC5, AT4G30050, AT1G44160, DPD1, RIC5, YSL2, LCR38, IAA10, AT5G09560, AT3G50290, ALPHA DOX2, PDLP8, AT4G36790, YKT61,
SRP2, COBL10, AT1G42980, AT3G01313, EMB2758, AT5G41774, AT3G50910, AT5G38386, AT5G25420, AT1G26400, AT4G01760, AT1G66920, AT3G28510, AT5G03450, PUP6, XIC, RCA, AT3G45760, AT5G38396, CYP86C2, AT1G04500
